# specific learning disability

Organism: Homo sapiens
Source: Harmonizome dataset HPO Gene-Disease Associations
Set type: phenotype
Association: gene-phenotype associations by mapping disease genes to disease phenotypes
Measurement: association by data aggregation

Impairment of certain skills such as reading or writing, coordination, self-control, or attention that interfere with the ability to learn. The impairment is not related to a global deficiency of intelligence. (Human Phenotype Ontology, HP_0001328)

Genes (47):
ARL6 ARX BBS1 BBS10 BBS12 BBS2 BBS4 BBS5 BBS7 BBS9 BLM C9orf72 CACNA1A CEP290 CHMP2B COQ2 GNPTAB IFT27 JAG1 KCNJ2 LZTFL1 MKKS MKS1 MYCN NDN
NF1 SBDS SHH SLC25A15 SLC2A1 SNRPN SOX2 SPG11 SPRED1 STIM1 SYN1 TBX1 TERC TRIM32 TSC1 TSC2 TTC8 TUBB2B TUBB3 TUBB4A TWNK WDPCP

Link: http://compbio.charite.de/hpoweb/showterm?id=HP:0001328
